Organism: Xenopus tropicalis
Source: Gene Ontology annotations
Aspect: molecular function
Evidence codes: IBA biological aspect of ancestor

Genes annotated directly (1):
- prpf4 (pre-mRNA splicing tri-snRNP complex factor PRPF4): enables, IBA

GO term: U4 snRNA binding
Binding to a U4 small nuclear RNA (U4 snRNA).
Identifier: GO:0030621
Parent terms: is a snRNA binding
